# eukaryotic translation initiation factor 2 complex

Organism: Schizosaccharomyces pombe
Source: Gene Ontology annotations
Aspect: cellular component
Evidence codes: IBA biological aspect of ancestor; ISS sequence or structural similarity

Complex of three heterogeneous polypeptide chains, that form a ternary complex with initiator methionyl-tRNA and GTP. This ternary complex binds to free 40S subunit, which subsequently binds the 5' end of mRNA.

Genes annotated directly (4):
- eif21 (translation initiation factor eIF2A): part of, IBA
- tif211 (translation initiation factor eIF2 subunit alpha): part of, ISS; IBA
- tif212 (translation initiation factor eIF2 beta subunit tif212): part of, ISS; IBA
- tif213 (translation initiation factor eIF2 gamma subunit tif213): part of, ISS; IBA

Identifier: GO:0005850
Synonyms: eIF-2; eIF2
Parent terms: is a protein-containing complex; part of cytoplasm
